PMC2784121__F6
Homo sapiens, Harmonizome dataset PFOCR Pathway Figure Associations 2024

NPM-ALK oncogenic tyrosine kinase controls T cell identity by transcriptional regulation and epigenetic silencing in lymphoma cells (Pathway Figure Optical Character Recognition, )

Study: PMC2784121
Link: https://pfocr.wikipathways.org/figures/PMC2784121__F6.html
Set type: pathway
Association: protein-pathway associations extracted from figures in published literature
Measurement: association by literature curation

Genes (11):
- CD4 (CD4 molecule)
- CDC42 (cell division cycle 42)
- DNMT1 (DNA methyltransferase 1)
- LAT (linker for activation of T cells)
- LCK (LCK proto-oncogene, Src family tyrosine kinase)
- RAC1 (Rac family small GTPase 1)
- RHOA (ras homolog family member A)
- STAT3 (signal transducer and activator of transcription 3)
- VAV1 (vav guanine nucleotide exchange factor 1)
- VAV3 (vav guanine nucleotide exchange factor 3)
- ZAP70 (zeta chain of T cell receptor associated protein kinase 70)
